AP1G1
Homo sapiens, miEAA, NPInter precursor

microRNAs (3):
- hsa-mir-181d
- hsa-mir-206
- hsa-mir-194-2
